CANT1
Homo sapiens, miEAA, miRTarBase mature

microRNAs (13):
hsa-miR-132-5p, hsa-miR-1470, hsa-miR-18a-3p, hsa-miR-320a-3p, hsa-miR-4732-3p, hsa-miR-593-5p, hsa-miR-6075, hsa-miR-6850-3p, hsa-miR-6865-3p, hsa-miR-7-5p, hsa-miR-7845-5p, hsa-miR-891a-3p, hsa-miR-98-5p
